Immunodeficiency with hyper IgM type 2
Homo sapiens, Enrichr library Rare Diseases GeneRIF ARCHS4 Predictions

Set type: genes associated with a disease
Resource: https://www.ncbi.nlm.nih.gov/gene/about-generif

Genes (200):
ACAP1, ADPRH, AICDA, AKNA, ANGPTL6, ANKRD33B, APBB1IP, ARHGAP25, ARHGAP30, ARHGAP4, ARHGAP45, ARHGDIB, ARHGEF1, BCL2, BLK, BTG1, BTK, CARD11, CARMIL2, CCDC69, CCDC88B, CCL22, CCR7, CD180, CD19,
CD22, CD226, CD37, CD40, CD48, CD53, CD70, CD74, CD79A, CD79B, CD80, CH507-9B2.1, CIITA, CLEC17A, CLECL1, CORO1A, CR2, CSK, CTD-2207O23.3, CYBC1, CYTH1, DEF6, DENND1C, DOCK2, DOCK8,
DOK3, DUSP2, EBI3, ENTPD1, FCER2, FCMR, FCRLA, FGD2, FMNL1, FNBP1, GCSAM, GMIP, GPR132, GPR15, GPR55, GPSM3, GRAP, HCLS1, HLA-A, HLA-B, HLA-DMA, HLA-DMB, HLA-DOA, HLA-DPB1, HLA-DQA1,
HLA-DQB1, HLA-DRB1, HLA-DRB3, HLA-E, HMX3, HSH2D, HVCN1, ICAM3, IFI16, IGHM, IKZF1, IKZF2, IKZF3, IL16, IL21R, IL4R, INPP5D, IRAG2, IRF4, IRF5, IRF7, IRF8, ISG20, JAK3, KLF13,
LAPTM5, LAT2, LCP1, LGALS9, LILRB1, LIMD2, LPXN, LSP1, LY75, LYN, MAP4K1, MCOLN2, MKNK2, MOB3A, MS4A1, MX1, MX2, MYO1G, MYO9B, NCF1, NCF1B, NCF1C, NCKAP1L, NFKB2, NFKBIE,
NLRC5, NOD2, NRROS, OAS2, P2RX5, P2RY10, P2RY8, PARVG, PAX5, PIK3AP1, PIK3CD, PIK3R6, PLEKHA2, PPP1R16B, PRMT2IP, PSD4, PTK2B, PTPN6, PTPRCAP, RAC2, RASAL3, RASSF5, RCSD1, RELB, RFTN1,
RHOG, RHOH, RILPL2, RIN3, RP11-330H6.5, RUNX3, SASH3, SEMA7A, SEPTIN6, SH3KBP1, SIPA1, SLAMF1, SMAP2, SP100, SP110, SP140, SPIB, SPN, STAT5A, STAT6, STK4, SYK, TAP1, TBC1D10C, TFEB,
TIFA, TLR10, TLR7, TMC6, TMC8, TMEM131L, TNFAIP8, TNFRSF13B, TNFRSF13C, TNFRSF14, TNFRSF8, TNFSF9, TNIP1, TRAF1, TRIM22, TSPAN33, TYK2, UBA7, UBALD2, WAS, WDFY4, WIPF1, WNT10A, XXBAC-BPG246D15.9, ZBTB32
